# ZNF620 (zinc finger protein 620)

Organism: Homo sapiens
Source: ChEA3 tissue library, innate immunity
Content: genes co-expressed with the factor in samples of this tissue

Co-expressed genes (300):
GPR157 CNOT10 SCN11A L3MBTL4 LY75 STK4 LAMP3 MAP3K13 BIRC3 PPP1R16B NUB1 CGN SINHCAF NET1 CCL22 NAA25 AP000351.13 TBC1D13 SLCO5A1 EHHADH RP11-757O6.6 RAB30 FSCN1 YPEL5 TBC1D4
ANXA6 ANKRD33B MAP3K14 PRRG4 DNAH3 HSH2D POGLUT1 DAPP1 PRRT3 TOMM34 ZBTB38 PRPF38AP2 DEPP1 KB-1125A3.13 CCL17 KIF2A TRABD2A CYTIP H6PD ZDHHC18 RHOF ANO9 ZER1 AUH ADAM19
CASZ1 PDZD2 KCNN1 CDK2 KDM2B TTYH2 C3orf18 LAD1 TMEM41A ETV3 DNAH11 CD86 FNBP1 LY75-CD302 TNFRSF11B ANKRD20A5P PPP1R14A MST1R CSF2RA RHOT1P1 TRAFD1 SPRED2 SPINT2 TMEM131L PHLDB3
SPG11 SEMA7A VANGL1 LRRC61 ZBED10P RP3-339A18.3 GUCA2B ZDHHC13 LRRC57 ID2 P2RX3 GPR171 MYO1G AGFG2 NDE1 GPC5 TGFA SLC5A6 CD207 TIAM2 WHAMM KIAA1671 GKN3P GRSF1 SLC25A45
RFTN1 LYPD3 ARAP2 CYP4Z1 SNX18P26 INSM2 TNNT2 ZNF101 SLC28A2 MOCOS GLS NIPAL1 ZNF486 LMBR1L LORICRIN MTO1 METTL2B NR4A3 CRLF2 MYLIP FOXO1 TMCC3 PLEKHA5 ZC3H7B ANXA3
RAB8B CTD-2245F17.3 MMP25 TRAF6 CD83 BMAL2 TMEM120B PIM2 IL17REL HRH4 HPRT1 MTHFD2 IL12B SENP8 TVP23A ORMDL3 AC025335.1 HMGN3 EDEM1 DENND1B SYNGR2 CLDN16 KB-1125A3.14 CCR6 PECR
CCL28 TIAM1 DIPK1A ZNF525 HEMK1 SNX11 ZNF383 ARHGEF17 HINFP BCL2L15 CCR12P RNF207 TOGARAM1 TNFSF4 SERF1A AC008686.1 CBR3 STAP2 MTMR4 RP5-961K14.2 NCOA3 HYAL3 BCL2L11 HOMER2 RGR
PON3 RAB2B EOLA1 MOB3A ZNF788P DUSP4 CGNL1 LRCH3 TXN DAND5 CPN2 NUAK2 RP11-5P18.10 TMCC2 PRND FBXO48 CYP4F35P CLEC16A ENPP6 RP11-152F13.10 RP11-270M14.1 ZNF766 RP1-296G17.3 PLAAT3 AP1S3
ZNF7 CPNE1 RP11-409K20.7 ZNF320 SOCS2 CASP7 PIK3CG CTC-281F24.3 CROCCP3 TRAF5 ZNF850 REL CDC20B INGX NOS1 TAPBP IQANK1 EOLA2 OTUD6A RPAP3 RPS4XP19 KDM4C DRC3 IZUMO4 CEP68
PEX26 C6orf141 APOBEC3D AP006285.1 AP006285.2 MRPS17P1 SYNGR3 CLIC2 AC010733.5 RP3-499B10.3 SMIM31 IGLVIVOR22-1 C2orf81 FOXD4L1 TAF8 SLC1A6 NIM1K JADE2 EDARADD PCDHA9 ST8SIA4 PALLD ZNF345 PTGES3L AL365202.1
PLPP2 RAB5B TTC16 LGSN SOWAHA BCAS4 PTK6 CYYR1 PPP2R3A GDNF CYP17A1 ARHGAP25 PKD1L2 ADIPOQ NIBAN1 OR1AB1P CEACAM22P ATP6V0A2 PACS1 SNTN MAT2B TYW5 IKZF4 ZNF544 CST7
SLC37A1 C5orf67 BATF3 SLC30A4 ZNF701 CTD-2547L16.3 GRHL1 BCO2 CYP2B7P ZNF442 ADAMTS7P4 NUDT19P3 PCBD2 NANOG CFLAR C6orf132 NONOP2 TMC2 RP11-1016B18.1 PIP5K1B ATG10 FUT1 ZNF490 LSR MTRFR
